Organism: Homo sapiens
Source: Enrichr library Rummagene signatures
Set type: gene sets mined from supplementary tables of open-access papers
Resource: https://rummagene.com/

Labelled up (54):
SNX24, TSPAN13, CISH, RAPH1, MORF4L2, LGALS9, MSN, SGPL1, WDR1, GK5, MT1X, ERO1A, LGALS9B, ATL1, TSPO, CAB39L, CFD, TLE2, KATNAL1, CD59, BABAM2, TIMP4, PLBD2, STK38L, PLTP,
RAI2, IL1R2, SGCB, VAT1, SVIL, TTPAL, PCBD1, COL24A1, PDE8A, TEX2, GADD45G, MT2A, CD276, COLGALT1, WIPI1, ADAMTSL4, P4HA3, SPTBN1, CREB3L2, SMOX, ANPEP, BNIP3, SLC31A2, DDHD1, JMY,
MYO1E, TRAK2, FBXL3, LGALS9C

Gene list: PMC7299312-pgen.1008601.s013.xlsx-UP E P NUP Endo 1 EndoIV-Unnamed 3
Study: PMC7299312
